spinal cord disease
Caenorhabditis elegans, Alliance of Genome Resources disease annotations

Pathologic conditions which feature SPINAL CORD damage or dysfunction, including disorders involving the meninges and perimeningeal spaces surrounding the spinal cord. Traumatic injuries, vascular diseases, infections, and inflammatory/autoimmune processes may affect the spinal cord.

Identifier: DOID:319
Synonyms: Myelopathies; Myelopathy; spinal cord diseases; Spinal Cord Disorder; spinal cord disorders
Parent terms: is a central nervous system disease
Child terms with annotated genes: myelomeningocele (6); spinal muscular atrophy (44); Stiff-Person syndrome (4); myelitis (16); syringomyelia (1); amyotrophic lateral sclerosis (118); Spinal Cord Neoplasms (3); primary cerebellar degeneration (140)
Evidence codes: IEA electronic annotation

Associated genes (175):
- fis-1: marker via orthology, IEA based on Fis1 (Rno)
- cdc-42: marker via orthology, IEA based on Cdc42 (Rno)
- gpx-3: marker via orthology, IEA based on Gpx3 (Rno)
- W01C8.5: implicated via orthology, IEA based on THBD (Hsa)
- zmp-5: marker via orthology, IEA based on Mmp2 (Rno)
- irk-3: marker via orthology, IEA based on Kcnj10 (Rno)
- vhl-1: implicated via orthology, IEA based on Vhl (Rno)
- akt-1: marker via orthology, IEA based on Akt1 (Rno)
- dop-4: marker via orthology, IEA based on Adra1a (Rno)
- xdh-1: marker via orthology, IEA based on Xdh (Rno)
- coh-1: marker via orthology, IEA based on Rad21 (Rno)
- egl-15: marker via orthology, IEA based on Fgfr2 (Rno)
- gpd-2: implicated via orthology, IEA based on Gapdh (Rno)
- clec-53: marker via orthology, IEA based on Mrc1 (Rno)
- ver-1: marker via orthology, IEA based on Flt1 (Rno), Kdr (Rno)
- sex-1 (Steroid hormone receptor family member cnr14): marker via orthology, IEA based on Rara (Rno)
- T19H12.2: marker via orthology, IEA based on Anp32b (Rno)
- hmg-1.2: marker via orthology, IEA based on Hmgb1 (Rno)
- clp-3: implicated via orthology, IEA based on Capn1 (Rno)
- twk-22: implicated via orthology, IEA based on Kcnk2 (Rno)
- atg-7: marker via orthology, IEA based on Atg7 (Rno)
- efn-2: marker via orthology, IEA based on Efnb2 (Rno)
- ptl-1: marker via orthology, IEA based on Mapt (Rno)
- trpa-1: marker via orthology, IEA based on Trpa1 (Rno)
- got-2.1: marker via orthology, IEA based on Got2 (Rno)
- unc-40: marker via orthology, IEA based on Dcc (Rno)
- cap-2: marker via orthology, IEA based on Capzb (Rno)
- srp-8: implicated via orthology, IEA based on SERPINC1 (Hsa)
- nsy-1: marker via orthology, IEA based on Map3k5 (Rno)
- let-756: marker via orthology, IEA based on Fgf2 (Rno) | implicated via orthology, IEA based on FGF1 (Hsa), Fgf1 (Rno)
- gpx-4: marker via orthology, IEA based on Gpx3 (Rno)
- tkr-2: implicated via orthology, IEA based on Tacr1 (Rno)
- iff-1: marker via orthology, IEA based on Eif5a (Rno)
- gst-10: marker via orthology, IEA based on Gsta4 (Rno)
- skpo-2: marker via orthology, IEA based on Mpo (Rno)
- F15E6.6: marker via orthology, IEA based on Xdh (Rno)
- twk-45: implicated via orthology, IEA based on Kcnk2 (Rno)
- efn-3: marker via orthology, IEA based on Efnb2 (Rno)
- let-805: implicated via orthology, IEA based on FN1 (Hsa)
- lev-9: marker via orthology, IEA based on Cr2 (Rno)
- ced-9: marker via orthology, IEA based on Bcl2 (Rno)
- vab-2: marker via orthology, IEA based on Efnb2 (Rno)
- dab-1: marker via orthology, IEA based on Dab2 (Rno)
- cps-6: marker via orthology, IEA based on Endog (Rno)
- pde-4: marker via orthology, IEA based on Pde4d (Rno)
- lrp-2: implicated via orthology, IEA based on Lrp1 (Rno)
- cdk-8: marker via orthology, IEA based on Cdk19 (Rno)
- grd-11: implicated via orthology, IEA based on Shh (Rno)
- skn-1: implicated via orthology, IEA based on Nfe2l2 (Rno)
- clec-52: marker via orthology, IEA based on Mrc1 (Rno)
- wrt-7: implicated via orthology, IEA based on Shh (Rno)
- cfh-1 (Sushi domain-containing protein): marker via orthology, IEA based on Cr2 (Rno)
- atg-5 (Autophagy-related protein 5): marker via orthology, IEA based on Atg5 (Rno)
- rpsa-1: marker via orthology, IEA based on Rpsa (Rno)
- jmjd-3.2: marker via orthology, IEA based on Kdm6b (Rno)
- nape-1: marker via orthology, IEA based on Napepld (Rno)
- hsp-12.2: marker via orthology, IEA based on Hspb1 (Rno)
- qui-1: marker via orthology, IEA based on Apaf1 (Rno)
- poml-3: implicated via orthology, IEA based on Pon1 (Rno)
- ensa-1: marker via orthology, IEA based on Ensa (Rno)
- klp-11: marker via orthology, IEA based on Kif3b (Rno)
- mlt-7: marker via orthology, IEA based on Mpo (Rno)
- utx-1: marker via orthology, IEA based on Kdm6b (Rno)
- adr-2 (Double-stranded RNA-specific adenosine deaminase adr-2): implicated via orthology, IEA based on Adarb1 (Rno)
- zmp-3: marker via orthology, IEA based on Mmp9 (Rno)
- cki-2: implicated via orthology, IEA based on Cdkn1b (Rno)
- gsp-2: marker via orthology, IEA based on Ppp1cc (Rno)
- aat-1: marker via orthology, IEA based on Slc7a5 (Rno)
- enol-1 (Enolase): marker via orthology, IEA based on Eno2 (Rno)
- efn-4: marker via orthology, IEA based on Efnb2 (Rno)
- jun-1: implicated via orthology, IEA based on Jun (Rno)
- siah-1: implicated via orthology, IEA based on Siah1 (Rno)
- mif-1 (L-dopachrome isomerase): marker via orthology, IEA based on Mif (Rno)
- lad-2: marker via orthology, IEA based on Chl1 (Rno)
- poml-2: implicated via orthology, IEA based on Pon1 (Rno)
- let-363: implicated via orthology, IEA based on Mtor (Rno)
- wrt-4: implicated via orthology, IEA based on Shh (Rno)
- gpd-3: implicated via orthology, IEA based on Gapdh (Rno)
- vab-1 (Ephrin receptor 1): implicated via orthology, IEA based on Epha4 (Rno), Epha7 (Rno); IEA based on Ephb2 (Rno) | marker via orthology, IEA based on Epha3 (Rno), Epha4 (Rno), Ephb2 (Rno)
- sod-5: implicated via orthology, IEA based on SOD1 (Hsa)
- grd-2: implicated via orthology, IEA based on Shh (Rno)
- nape-2: marker via orthology, IEA based on Napepld (Rno)
- clp-4: implicated via orthology, IEA based on Capn1 (Rno)
- nex-3: implicated via orthology, IEA based on ANXA1 (Hsa)
- ifa-1: implicated via orthology, IEA based on Nefh (Rno) | marker via orthology, IEA based on Gfap (Rno), Nefh (Rno), Vim (Rno)
- maph-1.1: marker via orthology, IEA based on Map1b (Rno)
- fis-2: marker via orthology, IEA based on Fis1 (Rno)
- twk-34: implicated via orthology, IEA based on Kcnk2 (Rno)
- daf-16: marker via orthology, IEA based on Foxo3 (Rno)
- kmo-1: marker via orthology, IEA based on Kmo (Rno)
- C48E7.6: implicated via orthology, IEA based on Cspg4 (Rno) | marker via orthology, IEA based on CSPG4 (Hsa)
- atm-1: marker via orthology, IEA based on Atm (Rno)
- ZK1128.7 (SHSP domain-containing protein): marker via orthology, IEA based on Hspb1 (Rno)
- sca-1 (Calcium-transporting ATPase): marker via orthology, IEA based on Atp2a1 (Rno), Atp2a2 (Rno)
- lgg-2: marker via orthology, IEA based on Map1lc3a (Rno)
- srp-7: implicated via orthology, IEA based on SERPINC1 (Hsa)
- unc-68: implicated via orthology, IEA based on Ryr1 (Rno)
- grd-1: implicated via orthology, IEA based on Shh (Rno)
- ver-4: marker via orthology, IEA based on Flt1 (Rno), Kdr (Rno)
- gpx-5: marker via orthology, IEA based on Gpx3 (Rno)
- nhr-2: marker via orthology, IEA based on Ppard (Rno)
- sax-3: marker via orthology, IEA based on Robo1 (Rno)
- grk-1: marker via orthology, IEA based on Grk6 (Rno)
- nex-2: marker via orthology, IEA based on Anxa5 (Rno)
- twk-21 (Potassium channel domain-containing protein): implicated via orthology, IEA based on Kcnk2 (Rno)
- hsp-90 (Heat shock protein 90): marker via orthology, IEA based on Hsp90ab1 (Rno)
- aat-2: marker via orthology, IEA based on Slc7a5 (Rno)
- slt-1: marker via orthology, IEA based on Slit2 (Rno)
- akt-2: marker via orthology, IEA based on Akt1 (Rno)
- hsp-25: marker via orthology, IEA based on Hspb1 (Rno)
- hif-1: marker via orthology, IEA based on Hif1a (Rno)
- zmp-2: marker via orthology, IEA based on Mmp9 (Rno)
- skpo-1: marker via orthology, IEA based on Mpo (Rno)
- iff-2: marker via orthology, IEA based on Eif5a (Rno)
- cyd-1: marker via orthology, IEA based on Ccnd3 (Rno)
- twk-26: implicated via orthology, IEA based on Kcnk2 (Rno)
- hsp-12.1: marker via orthology, IEA based on Hspb1 (Rno)
- C03H5.4: marker via orthology, IEA based on Pla2g2a (Rno)
- mec-6: implicated via orthology, IEA based on Pon1 (Rno)
- hsp-12.3: marker via orthology, IEA based on Hspb1 (Rno)
- sqv-6: implicated via orthology, IEA based on Xylt1 (Rno)
- twk-33: implicated via orthology, IEA based on Kcnk2 (Rno)
- C50F2.5: marker via orthology, IEA based on Ptprz1 (Rno)
- exo-3: marker via orthology, IEA based on Apex1 (Rno)
- top-2 (DNA topoisomerase 2 top-2): marker via orthology, IEA based on Top2a (Rno)
- gpd-4: implicated via orthology, IEA based on Gapdh (Rno)
- clp-1: implicated via orthology, IEA based on Capn1 (Rno)
- hog-1: implicated via orthology, IEA based on Shh (Rno)
- cdk-1: marker via orthology, IEA based on Cdk1 (Rno)
- cog-1: implicated via orthology, IEA based on Nkx6-1 (Rno)
- W08F4.3: marker via orthology, IEA based on Sigmar1 (Rno)
- aat-3: marker via orthology, IEA based on Slc7a5 (Rno)
- sox-2: marker via orthology, IEA based on Sox2 (Rno)
- cye-1: marker via orthology, IEA based on Ccne1 (Rno)
- ifa-3: marker via orthology, IEA based on Gfap (Rno), Nefh (Rno), Vim (Rno) | implicated via orthology, IEA based on Nefh (Rno)
- F11E6.8: marker via orthology, IEA based on Met (Rno)
- F33H2.3 (Acidic leucine-rich nuclear phosphoprotein 32-related protein 1): marker via orthology, IEA based on Anp32b (Rno)
- ador-1: implicated via orthology, IEA based on Adora1 (Rno) | marker via orthology, IEA based on Adora1 (Rno), Adora2a (Rno)
- C07E3.9: marker via orthology, IEA based on Pla2g2a (Rno)
- tbp-1: marker via orthology, IEA based on Tbp (Rno)
- myrf-2: implicated via orthology, IEA based on Myrf (Rno)
- egrh-1: marker via orthology, IEA based on Egr1 (Rno)
- gpd-1 (Glyceraldehyde-3-phosphate dehydrogenase 1): implicated via orthology, IEA based on Gapdh (Rno)
- trt-1: implicated via orthology, IEA based on TERT (Hsa) | marker via orthology, IEA based on Tert (Rno)
- ced-3: implicated via orthology, IEA based on Casp3 (Rno)
- hmgs-1: marker via orthology, IEA based on Hmgcs1 (Rno)
- kmo-2: marker via orthology, IEA based on Kmo (Rno)
- bec-1: marker via orthology, IEA based on Becn1 (Rno)
- sknr-1: implicated via orthology, IEA based on Nfe2l2 (Rno)
- mua-6: implicated via orthology, IEA based on Nefl (Rno)
- dct-1 (NIP3 homolog): marker via orthology, IEA based on Bnip3 (Rno), Bnip3l (Rno)
- daf-18: marker via orthology, IEA based on Pten (Rno)
- drag-1: implicated via orthology, IEA based on Rgma (Rno)
- egrh-2: marker via orthology, IEA based on Egr1 (Rno)
- poml-4: implicated via orthology, IEA based on Pon1 (Rno)
- sod-1 (Superoxide dismutase): implicated via orthology, IEA based on SOD1 (Hsa)
- fzo-1: marker via orthology, IEA based on Mfn1 (Rno), Mfn2 (Rno)
- got-2.2 (Aspartate aminotransferase): marker via orthology, IEA based on Got2 (Rno)
- parp-1: marker via orthology, IEA based on Parp1 (Rno)
- gad-3 (putative aldehyde oxidase gad-3): marker via orthology, IEA based on Xdh (Rno)
- clp-6: implicated via orthology, IEA based on Capn1 (Rno)
- scc-1: marker via orthology, IEA based on Rad21 (Rno)
- cav-1 (Caveolin;Caveolin-1): marker via orthology, IEA based on Cav1 (Rno)
- K03B8.6: marker via orthology, IEA based on Mmp9 (Rno)
- cki-1: implicated via orthology, IEA based on Cdkn1b (Rno)
- lit-1: marker via orthology, IEA based on Nlk (Rno)
- dbl-1: implicated via orthology, IEA based on BMP4 (Hsa), Bmp2 (Rno), Bmp4 (Rno)
- clp-7: implicated via orthology, IEA based on Capn1 (Rno)
- ver-3 (Tyrosine-protein kinase receptor ver-3): marker via orthology, IEA based on Flt1 (Rno), Kdr (Rno)
- fkb-2: implicated via orthology, IEA based on Fkbp1b (Rno)
- unc-51: marker via orthology, IEA based on Ulk1 (Rno)
- rho-1: marker via orthology, IEA based on Rhoa (Rno)
- ser-5: marker via orthology, IEA based on Adra1a (Rno)
- myrf-1: implicated via orthology, IEA based on Myrf (Rno)
- let-23: marker via orthology, IEA based on Egfr (Rno), Erbb3 (Rno) | implicated via orthology, IEA based on Egfr (Rno)

Further genes annotated to more specific terms (274):
aars-2, abtm-1, aco-2, alfa-1, anc-1, apl-1, apx-1, asah-1, asah-2, atl-1, atx-2, atx-3, ben-1, bicd-1, brf-1, C01A2.4, C02D5.4, C05D11.1, C35A11.4, C53A5.16, C56C10.6, cah-3, cah-5, cah-6, camt-1,
cat-1, cat-2, catp-5, catp-6, catp-7, cca-1, ccb-1, ccb-2, cdc-48.1, cdc-48.2, cdh-4, ceh-12, che-11, chil-11, chil-13, chil-15, chil-17, chil-18, chil-2, chil-23, chil-24, chil-8, chn-1, cho-1, chpf-1,
chpf-2, cht-1, clec-224, clk-1, coa-7, coq-4, coq-8, cua-1, cwf-19L1, D2045.5, daf-12, daf-2, daf-7, DC2.5, dhc-1, dhs-28, dhs-7, dhs-8, dnc-1, dnj-21, dnj-24, dpf-1, E04F6.15, eas-1, eef-2,
egl-27, emc-1, epg-5, eri-7, F07C6.4, F09G2.8, F13B12.2, F21D5.5, F22G12.4, F32A5.8, F35A5.1, F35C11.3, F42G2.5, F52C12.6, F53H8.3, F54H5.2, F54H5.3, F56F11.4, F59A2.5, fdgt-1, figo-1, frh-1, fust-1, gars-1, gfat-1,
gldi-2, gldi-4, glr-7, glt-1, glt-3, glt-4, glt-5, glt-6, glt-7, gon-2, got-1.2, grdn-1, gsk-3, gst-44, gsto-1, gsto-2, gtl-1, gtl-2, har-1, hda-4, hex-1, hmg-5, hrpa-1, hsp-1, hsp-17,
hsp-43, itm-2, itr-1, K04F10.1, K06H7.8, K08F9.1, K10H10.6, kars-1, lhgd-1, lin-45, M05D6.1, maoc-1, mca-1, mca-2, mca-3, mec-12, mec-7, mel-46, mgl-2, mks-5, mpk-1, mppa-1, mre-11, msi-1, mthf-1,
mtr-4, nars-1, nekl-1, nep-2, nhr-48, nhr-85, nhx-2, nhx-6, nol-56, npp-15, npp-5, nte-1, nte-2, nurf-1, ocr-4, osm-9, pbo-1, pbs-6, pcn-1, pfn-1, pfn-2, pfn-3, pgrn-1, pkc-2, pnpt-1,
pole-1, polg-1, poml-1, prdx-3, puf-9, pxf-1, R04B5.5, R04B5.6, R09B5.11, rab-3, rfc-1, rhgf-2, rnp-9, rpc-2, rpt-3, rpt-6, scyl-1, seip-1, shl-1, shw-1, slo-1, smf-1, smf-2, smf-3, smi-1,
smn-1, snb-1, snb-2, snx-13, snx-14, sod-2, sod-3, sorf-2, spc-1, spg-7, sptl-1, sqst-1, sqst-2, sqst-3, sqst-4, sur-6, T05C3.6, T19C3.4, tag-191, tat-1, tba-1, tba-2, tba-4, tba-5, tba-6,
tba-7, tba-8, tba-9, tbb-1, tbb-2, tbb-4, tdp-1, tdpo-1, tdpt-1, tiar-1, tiar-2, tir-1, top-1, trak-1, trp-1, trxr-1, ttbk-7, twnk-1, uba-1, uba-5, ubql-1, ufm-1, unc-104, unc-116, unc-13,
unc-2, unc-25, unc-36, unc-70, vpr-1, vps-11, vps-13A, vps-13D, vps-2, vps-41, vps-54, vrk-1, W03F8.4, wars-1, wdr-4, Y106G6D.5, Y38E10A.8, Y48C3A.18, Y56A3A.16, Y71H2AM.1, zag-1, ZC196.2, zfh-2, ZK973.9
